GO term: regulation of microtubule anchoring at centrosome
Species: Rattus norvegicus
Database: Gene Ontology annotations
Description: Any process that modulates the frequency, rate or extent of microtubule anchoring at centrosome.
Identifier: GO:0150101
Parent terms: is a regulation of microtubule cytoskeleton organization
Regulates: regulates microtubule anchoring at centrosome
Aspect: biological process
Evidence codes: ISO sequence orthology

Genes annotated directly (1):
- Gsk3b (glycogen synthase kinase 3 beta): involved in, ISO
